Gene list: TE14 OESOPHAGUS TenPx12
Species: Homo sapiens
Database: Enrichr library CCLE Proteomics 2020
Set type: proteins with high abundance in a cell line or tissue by mass spectrometry
Resource: https://portals.broadinstitute.org/ccle

Genes (591):
MARK1, INTS15, PHF2, NFKBIA, HS3ST1, RBAK, TDRD7, ATF3, TRIO, PCIF1, SLC52A3, SGSM1, INTS6, NAA30, PRDM11, HECA, AP5M1, FOXC1, APTX, NDUFC1, POLD3, CROCC, ZBTB8A, DNAJC25, EDAR,
LARP6, CDC45, SHPRH, UBE3A, GPRIN2, NXT2, ADH7, RAP1B, RFC3, WDHD1, CISD1, PPP3CC, CBY1, PLAA, FANCA, STING1, SPRR3, INTS4, MTFR2, STOML2, C2orf42, ZSCAN31, DERA, ZNF335, INTS1,
ZBTB48, GNA15, MED27, POLE, FAT2, CNOT7, SRXN1, SPANXC, ZNF616, ADH1C, MED23, MED13L, MTMR1, BBOX1, PHF10, PQBP1, SOX3, REEP4, HPCAL4, RYK, PTGS1, SMC2, SIX2, MBD4, NCOA6,
TOP3A, MIEF1, PDSS1, TRIB3, GALNT12, KATNBL1, SEMA3D, TMEM70, INTS8, SETD3, SUPT16H, CDK5RAP2, NIPSNAP3A, NDUFA13, HASPIN, CAND1, NECTIN1, ANKH, MFN2, NGFR, VRK1, NDUFB11, ATM, PIK3CA, FADD,
PARP2, COCH, SV2B, C15orf61, FANCL, INSM1, TINF2, HMBOX1, SCAI, CDK8, UNC5B, SIMC1, DCAF5, RETREG1, KIF20A, EZHIP, DMKN, SMIM19, CCSER1, MT-ND4, CMSS1, DDX3Y, TARBP1, FKTN, TMEM258,
DCAF12, SSRP1, ZSCAN29, ATR, GABPA, WBP11, ORC6, MT-ND2, ACVR1B, ZNF22, IGSF9, DCAF17, SACK1D, CDC7, AQP3, CUTA, SENP2, ABCC5, SGK3, KDM6A, LYRM2, BICD2, INTS10, CCDC127, INTS7,
MED16, HCK, ECSIT, PAX1, POMP, UST, ZBTB11, KDM6B, ZNF292, SIVA1, TP63, PGAP4, ZFP62, RAB38, RAD23B, TGFBR1, CAMSAP2, DNM1, STX17, PRIM2, OTC, RB1, GPC1, SFXN4, UBLCP1,
CBX7, MR1, DAB2IP, ZNF623, PARG, RAB3IP, MAT2A, RIT1, FBXO45, FRA10AC1, ANP32B, FHIP2B, WHR1, RNF145, WDR24, THG1L, ECPAS, PDCD6, RBL1, ATP2B2, PLP2, METTL17, UPK3BL1, BCL11B, RSAD2,
DHX16, PITX1, XXYLT1, CIT, SLC25A21, SENP6, AP5Z1, PYGL, ZMAT4, OPA1, PLAG1, YEATS4, H1-6, HDAC1, ARIH1, FANCG, ADSS1, PHC3, MED12, ABCF3, NDUFAF4, CDK9, EXO1, NEMP1, ZFP91,
CLEC3B, ZBTB24, ATP1B3, HOXC11, EED, ACHE, NDUFC2, NUSAP1, NAA16, CEACAM7, BMAL2, ZNF653, ASXL2, NUDT11, RXRB, ATP5MJ, NCBP1, ANXA1, BARD1, TULP4, THBD, MTERF2, ZNF385A, SMC1A, MAU2,
RBM48, TCEA2, NCBP2, UBXN7, LRRIQ1, RFC2, MMP7, ACAP2, ZFYVE26, GMDS, MASTL, ORC5, HOXC10, COPZ2, WNT10A, ZNF587B, GTF2IRD2B, FMO4, SLC16A7, MACROH2A1, C1orf174, NDUFB8, FZD6, VEPH1, CDK10,
FYTTD1, CCNB2, MED14, PWWP2A, MDM2, TRIM35, PPP2R5C, MIS18BP1, FAM120B, RARS2, SNAPC1, VCPIP1, IPPK, PPM1K, VPS9D1, DTWD1, GBP4, TRMT61A, SS18L2, SPRR2D, SBNO1, CDK19, MYH7, GCLC, HEXD,
DSG3, POLD1, MT-ATP6, RAD51B, SPRR1A, FAN1, NDUFB2, ENTPD3, PKP1, MED6, TXN, TMC1, ZNF865, PLTP, DEK, MED31, XPA, PUM1, WDR25, NR1H2, CRNKL1, KLF5, CLCA2, RHPN1, INTS9,
ZDBF2, INTS2, PNMA1, NIPSNAP3B, NFE2L2, CDCA2, SETDB1, MED17, FRS2, ARHGAP23, PPFIA1, KDM3B, RTF1, SACK1E, KNL1, ERP44, ZFAT, NIPBL, GAS2L3, RAD9A, PARL, CENPO, RARG, INTS5, RBM18,
SLC25A32, ADNP2, PERP, LRRK2, FANCI, MPC2, EEF1D, INTS3, MED18, OTULIN, RXRG, INTS11, MT-ND1, VPS39, TLL2, CA2, TBPL1, RXYLT1, CS, SMC4, MED19, NADSYN1, PPP1R13B, KIF23, ELP1,
CWF19L1, ALG2, USP15, ABTB3, FGFBP1, TBP, ESPL1, NRG1, TUT7, RGS12, ZRANB3, RACGAP1, SGPP2, NUDT18, NRDE2, TRPM2, SLU7, OSGEP, SRP54, MED25, GJB3, PPP2CB, CALML3, SAP30L, KIF14,
TTC7B, PPFIA2, ZNF410, IPO13, WRNIP1, EEF1G, MAEL, ARHGEF37, COASY, RPA1, ELK1, ZNF639, NEB, ORC1, PNMA5, NAB2, UBR5, SOX15, NDUFA3, YJU2, FBXW4, CSGALNACT1, ESCO2, ZNF12, PITX2,
VANGL2, DHRS9, CKAP2L, YY1AP1, NSMCE3, MED30, GSTA2, LY6D, SOX7, VDR, SLC4A11, POC1A, SPG11, NANS, PPP2R1B, ZBED5, ATP8B3, CTDSPL2, SPRR1B, PHIP, DGKH, CRH, BUD13, SNAPC5, PACSIN1,
H1-10, SEMA6D, TRMT6, INTS6L, H3C1, RAD51, CENPL, GATA4, TDG, AKR1C2, VSNL1, YWHAZ, APEX1, CHTF18, MT-ND3, SERPINB13, EP400, SLC25A28, SURF2, MAT2B, SMC3, CCNC, HIVEP2, CHD8, NAA35,
MED13, MAP3K10, ZNF264, NDUFB4, BBX, IDH3B, HES1, COXFA4L2, CEP63, SPTLC1, SERPINC1, METTL25, CDYL, CCAR2, PPP4R3A, LCOR, AP5B1, ZBTB43, LUM, GLI4, WRN, CEP76, CYP4F3, STAG1, SLC12A6,
ANKHD1, MXRA5, TRIM14, MUC4, HTRA1, GOLGA7, DROSHA, MAST2, RAP1A, RAD54B, ABCG2, RFC5, DDB1, KLK10, TBC1D15, S100A2, TLR2, DICER1, ZNF672, DCLRE1C, TXNDC16, ERF, CDH3, OGDH, ELP3,
PTTG1, IGFBP6, NDUFB3, RFX1, MIGA2, NXF2, TEX9, IFI16, CAND2, NDUFB6, HMMR, ESRRA, POLE3, GBP6, TMEM201, RSRC2, CKAP2, BRF1, TTK, MCM3, PHF19, MYNN, STX11, TFDP2, TECPR2,
ASB7, INO80E, KRT3, RALBP1, SENP1, DUOX1, NDUFA10, ENTPD4, STAG2, DUSP16, RUFY2, MED24, NSMAF, RBBP5, NDUFB7, AMPD1, KEAP1, CIZ1, FANCF, EPM2A, RPS6KA4, NDUFS2, MEPCE, NUP107, ORC2,
PCYT1B, ZDHHC5, FIRRM, KIAA0319, CNKSR3, PRP4K, IDH3A, CASP8AP2, PAX9, ADM, AKR1C1, EYA3, CORO2A, BEND3, FANCB, TRIM15
